Set: Abnormality of the lymphatic system
Species: Homo sapiens
Database: Enrichr library DisGeNET
Set type: genes associated with a disease
Resource: https://www.disgenet.org

Genes (15):
MITF, TERT, MGMT, POT1, CDK4, ACD, MAP2K2, CDKN2A, CDKN2B, SOX18, BAP1, CDKN2D, TERF2IP, NF1, MC1R
